Organism: Homo sapiens
Source: Enrichr library Jensen DISEASES
Set type: genes associated with a disease
Resource: http://diseases.jensenlab.org/

Genes (12):
LRP4 EFTUD2 XYLT1 TBX4 B3GALT6 B4GALT7 SEM1 ATRNL1 SF3B4 KAT6B B3GAT3 HOXA11

Gene list: Radioulnar synostosis
